GO term: L-serine import across plasma membrane
Species: Macaca mulatta
Database: Gene Ontology annotations
Description: The directed movement of L-serine into a cell.
Identifier: GO:1903812
Synonyms: L-serine import into cell
Parent terms: is a L-serine transport; is a serine import across plasma membrane; is a L-alpha-amino acid transmembrane transport
Aspect: biological process
Evidence codes: IEA electronic annotation

Genes annotated directly (1):
- SLC1A4 (solute carrier family 1 member 4): involved in, IEA
